Transcription factor: AT4G16750
Organism: Arabidopsis thaliana
Source: AGRIS AtRegNet (part 2 of 4)

DAP-seq targets, PMID 27203113, continued:
AT2G24545, AT2G24550, AT2G24560, AT2G24580, AT2G24600, AT2G24615, AT2G24650, AT2G24681, AT2G24700, AT2G24780, AT2G24800, AT2G24880, AT2G24945, AT2G25120, AT2G25130, AT2G25185, AT2G25200, AT2G25210, AT2G25220, AT2G25250, AT2G25260, AT2G25330, AT2G25355, AT2G25409, AT2G25430,
AT2G25450, AT2G25460, AT2G25530, AT2G25570, AT2G25625, AT2G25650, AT2G25690, AT2G25697, AT2G25720, AT2G25737, AT2G25740, AT2G25760, AT2G25790, AT2G25800, AT2G25830, AT2G25910, AT2G25920, AT2G25950, AT2G25964, AT2G26050, AT2G26090, AT2G26110, AT2G26120, AT2G26135, AT2G26240,
AT2G26340, AT2G26380, AT2G26390, AT2G26440, AT2G26450, AT2G26455, AT2G26511, AT2G26680, AT2G26690, AT2G26692, AT2G26695, AT2G26730, AT2G26840, AT2G26920, AT2G27060, AT2G27080, AT2G27130, AT2G27160, AT2G27180, AT2G27240, AT2G27260, AT2G27310, AT2G27385, AT2G27389, AT2G27390,
AT2G27430, AT2G27480, AT2G27500, AT2G27560, AT2G27580, AT2G27630, AT2G27660, AT2G27680, AT2G27700, AT2G27720, AT2G27790, AT2G27830, AT2G27935, AT2G28020, AT2G28050, AT2G28080, AT2G28085, AT2G28120, AT2G28130, AT2G28140, AT2G28200, AT2G28220, AT2G28270, AT2G28280, AT2G28360,
AT2G28390, AT2G28400, AT2G28440, AT2G28450, AT2G28460, AT2G28480, AT2G28507, AT2G28510, AT2G28590, AT2G28600, AT2G28625, AT2G28680, AT2G28690, AT2G28710, AT2G28720, AT2G28780, AT2G28790, AT2G28810, AT2G28920, AT2G28940, AT2G29210, AT2G29240, AT2G29260, AT2G29300, AT2G29360,
AT2G29510, AT2G29620, AT2G29654, AT2G29660, AT2G29670, AT2G29770, AT2G29970, AT2G30000, AT2G30020, AT2G30032, AT2G30050, AT2G30150, AT2G30230, AT2G30300, AT2G30320, AT2G30350, AT2G30505, AT2G30530, AT2G30550, AT2G30560, AT2G30680, AT2G30830, AT2G30960, AT2G30990, AT2G31005,
AT2G31018, AT2G31140, AT2G31210, AT2G31218, AT2G31345, AT2G31390, AT2G31410, AT2G31460, AT2G31560, AT2G31580, AT2G31585, AT2G31590, AT2G31670, AT2G31725, AT2G31790, AT2G31850, AT2G31920, AT2G31940, AT2G31990, AT2G32040, AT2G32070, AT2G32150, AT2G32160, AT2G32170, AT2G32190,
AT2G32200, AT2G32210, AT2G32220, AT2G32310, AT2G32315, AT2G32350, AT2G32360, AT2G32380, AT2G32415, AT2G32490, AT2G32520, AT2G32550, AT2G32560, AT2G32580, AT2G32600, AT2G32645, AT2G32710, AT2G33000, AT2G33010, AT2G33090, AT2G33160, AT2G33170, AT2G33180, AT2G33220, AT2G33250,
AT2G33320, AT2G33400, AT2G33410, AT2G33420, AT2G33520, AT2G33550, AT2G33620, AT2G33630, AT2G33690, AT2G33705, AT2G33710, AT2G33760, AT2G33793, AT2G33847, AT2G33850, AT2G33855, AT2G34020, AT2G34050, AT2G34060, AT2G34080, AT2G34140, AT2G34200, AT2G34224, AT2G34240, AT2G34250,
AT2G34290, AT2G34300, AT2G34310, AT2G34330, AT2G34355, AT2G34360, AT2G34370, AT2G34380, AT2G34510, AT2G34540, AT2G34585, AT2G34590, AT2G34610, AT2G34655, AT2G34700, AT2G34810, AT2G34820, AT2G34910, AT2G34970, AT2G34990, AT2G35040, AT2G35070, AT2G35075, AT2G35090, AT2G35120,
AT2G35155, AT2G35200, AT2G35208, AT2G35260, AT2G35290, AT2G35345, AT2G35387, AT2G35390, AT2G35430, AT2G35460, AT2G35480, AT2G35540, AT2G35570, AT2G35580, AT2G35585, AT2G35590, AT2G35615, AT2G35637, AT2G35640, AT2G35760, AT2G35765, AT2G35830, AT2G35840, AT2G35850, AT2G35859,
AT2G35880, AT2G35900, AT2G35910, AT2G35920, AT2G35945, AT2G36030, AT2G36040, AT2G36090, AT2G36110, AT2G36130, AT2G36145, AT2G36200, AT2G36210, AT2G36220, AT2G36240, AT2G36295, AT2G36300, AT2G36320, AT2G36325, AT2G36430, AT2G36470, AT2G36480, AT2G36560, AT2G36570, AT2G36571,
AT2G36580, AT2G36630, AT2G36632, AT2G36680, AT2G36690, AT2G36695, AT2G36710, AT2G36720, AT2G36792, AT2G36895, AT2G36950, AT2G36970, AT2G36980, AT2G37000, AT2G37020, AT2G37035, AT2G37100, AT2G37110, AT2G37140, AT2G37190, AT2G37200, AT2G37220, AT2G37240, AT2G37290, AT2G37310,
AT2G37362, AT2G37370, AT2G37400, AT2G37470, AT2G37530, AT2G37555, AT2G37580, AT2G37585, AT2G37610, AT2G37660, AT2G37670, AT2G37700, AT2G37800, AT2G37810, AT2G37820, AT2G37830, AT2G37840, AT2G37880, AT2G37890, AT2G37930, AT2G37950, AT2G37960, AT2G37980, AT2G38000, AT2G38010,
AT2G38030, AT2G38070, AT2G38090, AT2G38100, AT2G38152, AT2G38260, AT2G38330, AT2G38420, AT2G38480, AT2G38520, AT2G38550, AT2G38590, AT2G38630, AT2G38695, AT2G38710, AT2G38730, AT2G38800, AT2G38870, AT2G38920, AT2G39000, AT2G39020, AT2G39040, AT2G39210, AT2G39240, AT2G39280,
AT2G39360, AT2G39415, AT2G39430, AT2G39520, AT2G39530, AT2G39540, AT2G39610, AT2G39620, AT2G39630, AT2G39650, AT2G39670, AT2G39710, AT2G39750, AT2G39795, AT2G39805, AT2G39860, AT2G39870, AT2G39920, AT2G39950, AT2G39975, AT2G39980, AT2G40050, AT2G40116, AT2G40130, AT2G40200,
AT2G40230, AT2G40233, AT2G40240, AT2G40250, AT2G40270, AT2G40280, AT2G40360, AT2G40400, AT2G40450, AT2G40460, AT2G40480, AT2G40530, AT2G40600, AT2G40640, AT2G40760, AT2G40780, AT2G40815, AT2G40920, AT2G40990, AT2G41130, AT2G41170, AT2G41178, AT2G41225, AT2G41231, AT2G41312,
AT2G41380, AT2G41410, AT2G41445, AT2G41473, AT2G41475, AT2G41550, AT2G41610, AT2G41710, AT2G41730, AT2G41750, AT2G41770, AT2G41780, AT2G41800, AT2G41810, AT2G41870, AT2G41890, AT2G41945, AT2G41960, AT2G41990, AT2G42005, AT2G42040, AT2G42050, AT2G42060, AT2G42110, AT2G42150,
AT2G42170, AT2G42220, AT2G42230, AT2G42247, AT2G42270, AT2G42290, AT2G42310, AT2G42320, AT2G42360, AT2G42390, AT2G42425, AT2G42450, AT2G42485, AT2G42490, AT2G42520, AT2G42550, AT2G42660, AT2G42700, AT2G42760, AT2G42770, AT2G42835, AT2G42900, AT2G42920, AT2G42955, AT2G42970,
AT2G42990, AT2G43018, AT2G43030, AT2G43090, AT2G43110, AT2G43140, AT2G43150, AT2G43180, AT2G43220, AT2G43235, AT2G43240, AT2G43310, AT2G43440, AT2G43445, AT2G43450, AT2G43480, AT2G43540, AT2G43580, AT2G43590, AT2G43620, AT2G43630, AT2G43700, AT2G43720, AT2G43795, AT2G43800,
AT2G43850, AT2G43870, AT2G43890, AT2G44040, AT2G44060, AT2G44120, AT2G44130, AT2G44210, AT2G44250, AT2G44255, AT2G44290, AT2G44310, AT2G44340, AT2G44360, AT2G44370, AT2G44400, AT2G44410, AT2G44430, AT2G44530, AT2G44600, AT2G44630, AT2G44660, AT2G44700, AT2G44730, AT2G44735,
AT2G44798, AT2G44800, AT2G44830, AT2G44925, AT2G44940, AT2G45040, AT2G45060, AT2G45120, AT2G45180, AT2G45220, AT2G45290, AT2G45315, AT2G45340, AT2G45390, AT2G45434, AT2G45460, AT2G45530, AT2G45540, AT2G45590, AT2G45600, AT2G45610, AT2G45620, AT2G45630, AT2G45670, AT2G45685,
AT2G45710, AT2G45730, AT2G45750, AT2G45780, AT2G45810, AT2G45820, AT2G45870, AT2G45910, AT2G45940, AT2G46050, AT2G46140, AT2G46160, AT2G46170, AT2G46250, AT2G46300, AT2G46380, AT2G46420, AT2G46490, AT2G46520, AT2G46535, AT2G46550, AT2G46580, AT2G46630, AT2G46690, AT2G46735,
AT2G46850, AT2G46900, AT2G46915, AT2G46930, AT2G46940, AT2G47010, AT2G47020, AT2G47120, AT2G47250, AT2G47280, AT2G47310, AT2G47340, AT2G47370, AT2G47410, AT2G47440, AT2G47500, AT2G47530, AT2G47550, AT2G47560, AT2G47610, AT2G47640, AT2G47670, AT2G47680, AT2G47720, AT2G47780,
AT2G47790, AT2G47830, AT2G47844, AT2G47870, AT2G47890, AT2G47895, AT2G47960, AT2G47970, AT2G48020, AT2G48030, AT2G48080, AT2G48090, AT2G48130, AT2G48160, AT3G01060, AT3G01085, AT3G01142, AT3G01160, AT3G01170, AT3G01185, AT3G01202, AT3G01210, AT3G01311, AT3G01325, AT3G01350,
AT3G01360, AT3G01400, AT3G01430, AT3G01450, AT3G01472, AT3G01490, AT3G01513, AT3G01516, AT3G01520, AT3G01570, AT3G01572, AT3G01630, AT3G01690, AT3G01705, AT3G01730, AT3G01750, AT3G01760, AT3G01810, AT3G01820, AT3G01850, AT3G01860, AT3G01880, AT3G01920, AT3G01930, AT3G01940,
AT3G01950, AT3G02010, AT3G02030, AT3G02060, AT3G02065, AT3G02070, AT3G02100, AT3G02120, AT3G02220, AT3G02242, AT3G02250, AT3G02270, AT3G02280, AT3G02290, AT3G02420, AT3G02430, AT3G02480, AT3G02490, AT3G02530, AT3G02590, AT3G02610, AT3G02640, AT3G02650, AT3G02700, AT3G02710,
AT3G02740, AT3G02750, AT3G02900, AT3G02910, AT3G02930, AT3G02960, AT3G03000, AT3G03010, AT3G03070, AT3G03100, AT3G03150, AT3G03160, AT3G03240, AT3G03270, AT3G03280, AT3G03320, AT3G03341, AT3G03410, AT3G03420, AT3G03440, AT3G03460, AT3G03500, AT3G03550, AT3G03580, AT3G03590,
AT3G03670, AT3G03680, AT3G03726, AT3G03776, AT3G03852, AT3G03855, AT3G03870, AT3G03880, AT3G03890, AT3G03920, AT3G03990, AT3G04010, AT3G04040, AT3G04050, AT3G04140, AT3G04160, AT3G04270, AT3G04350, AT3G04360, AT3G04525, AT3G04550, AT3G04590, AT3G04600, AT3G04640, AT3G04660,
AT3G04715, AT3G04732, AT3G04840, AT3G04854, AT3G04855, AT3G04890, AT3G04900, AT3G04920, AT3G04930, AT3G04970, AT3G05100, AT3G05110, AT3G05130, AT3G05150, AT3G05155, AT3G05165, AT3G05170, AT3G05220, AT3G05230, AT3G05260, AT3G05300, AT3G05390, AT3G05400, AT3G05410, AT3G05450,
AT3G05470, AT3G05510, AT3G05545, AT3G05550, AT3G05560, AT3G05570, AT3G05610, AT3G05625, AT3G05685, AT3G05810, AT3G05858, AT3G05905, AT3G05910, AT3G05940, AT3G05980, AT3G05990, AT3G06035, AT3G06040, AT3G06070, AT3G06125, AT3G06130, AT3G06145, AT3G06160, AT3G06170, AT3G06180,
AT3G06220, AT3G06240, AT3G06310, AT3G06390, AT3G06410, AT3G06440, AT3G06470, AT3G06590, AT3G06620, AT3G06630, AT3G06640, AT3G06670, AT3G06700, AT3G06750, AT3G06770, AT3G06778, AT3G06780, AT3G06840, AT3G06870, AT3G06880, AT3G06890, AT3G06980, AT3G06990, AT3G06995, AT3G07000,
AT3G07010, AT3G07025, AT3G07080, AT3G07090, AT3G07120, AT3G07150, AT3G07195, AT3G07200, AT3G07210, AT3G07250, AT3G07290, AT3G07310, AT3G07320, AT3G07340, AT3G07350, AT3G07440, AT3G07450, AT3G07460, AT3G07480, AT3G07510, AT3G07540, AT3G07565, AT3G07570, AT3G07750, AT3G07760,
AT3G07790, AT3G07820, AT3G07830, AT3G07860, AT3G07870, AT3G07910, AT3G07940, AT3G08030, AT3G08520, AT3G08530, AT3G08636, AT3G08640, AT3G08670, AT3G08680, AT3G08750, AT3G08810, AT3G08840, AT3G08890, AT3G08920, AT3G08960, AT3G09000, AT3G09010, AT3G09030, AT3G09032, AT3G09050,
AT3G09060, AT3G09080, AT3G09140, AT3G09160, AT3G09180, AT3G09190, AT3G09310, AT3G09320, AT3G09385, AT3G09405, AT3G09430, AT3G09440, AT3G09480, AT3G09490, AT3G09505, AT3G09540, AT3G09550, AT3G09570, AT3G09580, AT3G09630, AT3G09690, AT3G09750, AT3G09830, AT3G09850, AT3G09870,
AT3G09890, AT3G09915, AT3G09930, AT3G09980, AT3G10030, AT3G10035, AT3G10040, AT3G10080, AT3G10120, AT3G10290, AT3G10300, AT3G10330, AT3G10350, AT3G10430, AT3G10439, AT3G10440, AT3G10470, AT3G10510, AT3G10630, AT3G10680, AT3G10720, AT3G10760, AT3G10810, AT3G10820, AT3G10930,
AT3G10986, AT3G11100, AT3G11110, AT3G11130, AT3G11150, AT3G11180, AT3G11210, AT3G11280, AT3G11285, AT3G11320, AT3G11405, AT3G11415, AT3G11420, AT3G11490, AT3G11500, AT3G11530, AT3G11560, AT3G11580, AT3G11590, AT3G11591, AT3G11620, AT3G11640, AT3G11690, AT3G11760, AT3G11770,
AT3G11890, AT3G11930, AT3G11960, AT3G11964, AT3G12000, AT3G12050, AT3G12260, AT3G12320, AT3G12345, AT3G12350, AT3G12410, AT3G12420, AT3G12430, AT3G12440, AT3G12450, AT3G12460, AT3G12470, AT3G12502, AT3G12685, AT3G12710, AT3G12840, AT3G12880, AT3G12900, AT3G12950, AT3G12970,
AT3G13040, AT3G13140, AT3G13175, AT3G13227, AT3G13228, AT3G13229, AT3G13310, AT3G13350, AT3G13370, AT3G13403, AT3G13410, AT3G13440, AT3G13480, AT3G13500, AT3G13510, AT3G13560, AT3G13580, AT3G13594, AT3G13670, AT3G13672, AT3G13680, AT3G13686, AT3G13700, AT3G13740, AT3G13780,
AT3G13800, AT3G13820, AT3G13845, AT3G13880, AT3G13882, AT3G13900, AT3G13910, AT3G13950, AT3G13965, AT3G13980, AT3G14060, AT3G14067, AT3G14120, AT3G14172, AT3G14205, AT3G14220, AT3G14240, AT3G14250, AT3G14260, AT3G14320, AT3G14395, AT3G14430, AT3G14431, AT3G14480, AT3G14560,
AT3G14580, AT3G14595, AT3G14740, AT3G14800, AT3G14820, AT3G14830, AT3G14840, AT3G14870, AT3G14880, AT3G14890, AT3G14920, AT3G15010, AT3G15040, AT3G15110, AT3G15115, AT3G15180, AT3G15200, AT3G15240, AT3G15250, AT3G15280, AT3G15290, AT3G15350, AT3G15357, AT3G15359, AT3G15395,
AT3G15470, AT3G15480, AT3G15520, AT3G15530, AT3G15534, AT3G15548, AT3G15570, AT3G15585, AT3G15630, AT3G15640, AT3G15670, AT3G15680, AT3G15700, AT3G15710, AT3G15720, AT3G15760, AT3G15780, AT3G15800, AT3G15810, AT3G15830, AT3G15860, AT3G15940, AT3G16010, AT3G16200, AT3G16280,
AT3G16330, AT3G16350, AT3G16370, AT3G16510, AT3G16660, AT3G16670, AT3G16680, AT3G16700, AT3G16710, AT3G16712, AT3G16750, AT3G16760, AT3G16780, AT3G16800, AT3G16840, AT3G16850, AT3G17050, AT3G17080, AT3G17100, AT3G17110, AT3G17120, AT3G17130, AT3G17140, AT3G17152, AT3G17340,
AT3G17350, AT3G17430, AT3G17460, AT3G17540, AT3G17550, AT3G17580, AT3G17640, AT3G17670, AT3G17675, AT3G17710, AT3G17712, AT3G17715, AT3G17720, AT3G17780, AT3G17800, AT3G17920, AT3G17950, AT3G18050, AT3G18145, AT3G18150, AT3G18170, AT3G18190, AT3G18215, AT3G18230, AT3G18235,
AT3G18250, AT3G18310, AT3G18360, AT3G18410, AT3G18500, AT3G18535, AT3G18560, AT3G18570, AT3G18620, AT3G18670, AT3G18777, AT3G18870, AT3G18880, AT3G18930, AT3G18950, AT3G19010, AT3G19020, AT3G19030, AT3G19035, AT3G19070, AT3G19080, AT3G19085, AT3G19100, AT3G19120, AT3G19200,
AT3G19274, AT3G19320, AT3G19340, AT3G19370, AT3G19430, AT3G19440, AT3G19460, AT3G19470, AT3G19480, AT3G19500, AT3G19520, AT3G19550, AT3G19610, AT3G19660, AT3G19680, AT3G19690, AT3G19880, AT3G19895, AT3G19910, AT3G19920, AT3G19970, AT3G19990, AT3G20015, AT3G20170, AT3G20260,
AT3G20280, AT3G20360, AT3G20390, AT3G20430, AT3G20460, AT3G20541, AT3G20640, AT3G20650, AT3G20720, AT3G20790, AT3G20820, AT3G20850, AT3G20890, AT3G20975, AT3G20978, AT3G20980, AT3G20990, AT3G21100, AT3G21215, AT3G21290, AT3G21295, AT3G21300, AT3G21320, AT3G21330, AT3G21352,
AT3G21360, AT3G21380, AT3G21460, AT3G21481, AT3G21530, AT3G21620, AT3G21660, AT3G21670, AT3G21690, AT3G21755, AT3G21781, AT3G21790, AT3G21791, AT3G21900, AT3G21933, AT3G21945, AT3G21950, AT3G22057, AT3G22060, AT3G22070, AT3G22100, AT3G22121, AT3G22142, AT3G22160, AT3G22180,
AT3G22230, AT3G22260, AT3G22410, AT3G22415, AT3G22440, AT3G22490, AT3G22510, AT3G22560, AT3G22600, AT3G22800, AT3G22810, AT3G22850, AT3G22920, AT3G22968, AT3G22970, AT3G23040, AT3G23090, AT3G23160, AT3G23170, AT3G23171, AT3G23245, AT3G23300, AT3G23360, AT3G23370, AT3G23420,
AT3G23450, AT3G23460, AT3G23550, AT3G23620, AT3G23645, AT3G23660, AT3G23740, AT3G23750, AT3G23760, AT3G23770, AT3G23840, AT3G23940, AT3G24030, AT3G24070, AT3G24080, AT3G24190, AT3G24200, AT3G24240, AT3G24250, AT3G24460, AT3G24480, AT3G24490, AT3G24510, AT3G24518, AT3G24530,
AT3G24600, AT3G24640, AT3G24670, AT3G24710, AT3G24760, AT3G24780, AT3G24840, AT3G24850, AT3G24860, AT3G24927, AT3G25030, AT3G25060, AT3G25130, AT3G25150, AT3G25210, AT3G25240, AT3G25260, AT3G25290, AT3G25400, AT3G25480, AT3G25495, AT3G25573, AT3G25577, AT3G25590, AT3G25600,
AT3G25630, AT3G25640, AT3G25670, AT3G25700, AT3G25716, AT3G25720, AT3G25725, AT3G25790, AT3G25805, AT3G25850, AT3G25870, AT3G25950, AT3G25960, AT3G25990, AT3G26080, AT3G26110, AT3G26130, AT3G26235, AT3G26440, AT3G26470, AT3G26510, AT3G26530, AT3G26540, AT3G26580, AT3G26590,
AT3G26610, AT3G26612, AT3G26700, AT3G26720, AT3G26750, AT3G26770, AT3G26782, AT3G26800, AT3G26930, AT3G26935, AT3G26950, AT3G27025, AT3G27027, AT3G27110, AT3G27130, AT3G27140, AT3G27180, AT3G27210, AT3G27230, AT3G27250, AT3G27270, AT3G27283, AT3G27320, AT3G27325, AT3G27330,
AT3G27360, AT3G27400, AT3G27410, AT3G27416, AT3G27473, AT3G27520, AT3G27570, AT3G27610, AT3G27640, AT3G27770, AT3G27809, AT3G27865, AT3G27870, AT3G27880, AT3G28005, AT3G28040, AT3G28140, AT3G28160, AT3G28170, AT3G28193, AT3G28200, AT3G28216, AT3G28220, AT3G28223, AT3G28260,
AT3G28270, AT3G28310, AT3G28321, AT3G28330, AT3G28430, AT3G28590, AT3G28695, AT3G28820, AT3G28830, AT3G28840, AT3G28915, AT3G28918, AT3G28940, AT3G28980, AT3G29037, AT3G29070, AT3G29075, AT3G29156, AT3G29170, AT3G29240, AT3G29300, AT3G29330, AT3G29515, AT3G29570, AT3G29636,
AT3G29644, AT3G29680, AT3G29764, AT3G29773, AT3G29776, AT3G29788, AT3G30120, AT3G30250, AT3G30335, AT3G30380, AT3G30416, AT3G30460, AT3G30724, AT3G30733, AT3G30737, AT3G30748, AT3G30834, AT3G30835, AT3G30841, AT3G30847, AT3G30885, AT3G31051, AT3G31314, AT3G31420, AT3G31425,
AT3G32389, AT3G32393, AT3G32425, AT3G32465, AT3G32896, AT3G32914, AT3G32975, AT3G33055, AT3G33058, AT3G33103, AT3G33530, AT3G33570, AT3G33575, AT3G36659, AT3G38525, AT3G41761, AT3G41768, AT3G41979, AT3G42057, AT3G42148, AT3G42150, AT3G42180, AT3G42230, AT3G42431, AT3G42650,
AT3G42660, AT3G42718, AT3G42800, AT3G42860, AT3G42950, AT3G43110, AT3G43180, AT3G43220, AT3G43230, AT3G43250, AT3G43270, AT3G43315, AT3G43442, AT3G43520, AT3G43580, AT3G43583, AT3G43630, AT3G43660, AT3G43690, AT3G43740, AT3G43825, AT3G44080, AT3G44140, AT3G44150, AT3G44190,
AT3G44220, AT3G44280, AT3G44326, AT3G44380, AT3G44410, AT3G44425, AT3G44430, AT3G44450, AT3G44610, AT3G44690, AT3G44705, AT3G44710, AT3G44755, AT3G44757, AT3G44783, AT3G44798, AT3G44820, AT3G44840, AT3G44850, AT3G44950, AT3G44955, AT3G44970, AT3G45050, AT3G45120, AT3G45210,
AT3G45230, AT3G45245, AT3G45250, AT3G45256, AT3G45310, AT3G45390, AT3G45420, AT3G45443, AT3G45460, AT3G45530, AT3G45540, AT3G45730, AT3G45740, AT3G45760, AT3G45770, AT3G45810, AT3G45840, AT3G45965, AT3G46070, AT3G46110, AT3G46310, AT3G46360, AT3G46375, AT3G46385, AT3G46430,
AT3G46540, AT3G46570, AT3G46630, AT3G46730, AT3G46760, AT3G46800, AT3G46810, AT3G46850, AT3G46911, AT3G46990, AT3G47030, AT3G47080, AT3G47170, AT3G47190, AT3G47200, AT3G47210, AT3G47250, AT3G47341, AT3G47370, AT3G47400, AT3G47540, AT3G47580, AT3G47670, AT3G47800, AT3G47830,
AT3G47836, AT3G47850, AT3G47875, AT3G47910, AT3G47940, AT3G47980, AT3G48020, AT3G48030, AT3G48120, AT3G48185, AT3G48195, AT3G48240, AT3G48410, AT3G48440, AT3G48450, AT3G48460, AT3G48510, AT3G48550, AT3G48600, AT3G48745, AT3G48790, AT3G48800, AT3G48860, AT3G48950, AT3G48960,
AT3G48970, AT3G48980, AT3G49140, AT3G49162, AT3G49220, AT3G49230, AT3G49270, AT3G49300, AT3G49340, AT3G49350, AT3G49370, AT3G49400, AT3G49440, AT3G49490, AT3G49540, AT3G49630, AT3G49640, AT3G49645, AT3G49668, AT3G49725, AT3G49796, AT3G49820, AT3G49900, AT3G49925, AT3G49930,
AT3G49950, AT3G49970, AT3G50010, AT3G50130, AT3G50140, AT3G50210, AT3G50230, AT3G50270, AT3G50337, AT3G50340, AT3G50370, AT3G50376, AT3G50380, AT3G50390, AT3G50430, AT3G50550, AT3G50560, AT3G50580, AT3G50620, AT3G50650, AT3G50651, AT3G50665, AT3G50682, AT3G50685, AT3G50790,
AT3G50835, AT3G50845, AT3G50860, AT3G50880, AT3G50900, AT3G50910, AT3G50925, AT3G50940, AT3G50990, AT3G51090, AT3G51120, AT3G51130, AT3G51180, AT3G51190, AT3G51230, AT3G51238, AT3G51270, AT3G51290, AT3G51360, AT3G51370, AT3G51400, AT3G51440, AT3G51450, AT3G51500, AT3G51632,
AT3G51660, AT3G51720, AT3G51750, AT3G51760, AT3G51870, AT3G51890, AT3G51930, AT3G51940, AT3G51950, AT3G51980, AT3G51990, AT3G52030, AT3G52055, AT3G52060, AT3G52105, AT3G52210, AT3G52260, AT3G52320, AT3G52360, AT3G52390, AT3G52440, AT3G52470, AT3G52480, AT3G52490, AT3G52500,
AT3G52561, AT3G52580, AT3G52605, AT3G52610, AT3G52620, AT3G52630, AT3G52680, AT3G52710, AT3G52740, AT3G52760, AT3G52790, AT3G52800, AT3G52860, AT3G52955, AT3G52960, AT3G53040, AT3G53065, AT3G53075, AT3G53140, AT3G53190, AT3G53294, AT3G53400, AT3G53402, AT3G53490, AT3G53560,
AT3G53600, AT3G53611, AT3G53650, AT3G53668, AT3G53810, AT3G53820, AT3G53830, AT3G53840, AT3G53890, AT3G53930, AT3G53940, AT3G53950, AT3G53960, AT3G53970, AT3G53980, AT3G53990, AT3G54000, AT3G54040, AT3G54085, AT3G54100, AT3G54130, AT3G54200, AT3G54290, AT3G54366, AT3G54390,
AT3G54400, AT3G54450, AT3G54510, AT3G54630, AT3G54800, AT3G54802, AT3G54804, AT3G54925, AT3G54940, AT3G55020, AT3G55070, AT3G55140, AT3G55290, AT3G55350, AT3G55390, AT3G55420, AT3G55430, AT3G55470, AT3G55485, AT3G55550, AT3G55573, AT3G55590, AT3G55680, AT3G55690, AT3G55700,
AT3G55710, AT3G55720, AT3G55760, AT3G55780, AT3G55790, AT3G55840, AT3G55870, AT3G55920, AT3G55940, AT3G55960, AT3G56030, AT3G56050, AT3G56140, AT3G56200, AT3G56260, AT3G56270, AT3G56280, AT3G56350, AT3G56360, AT3G56370, AT3G56420, AT3G56460, AT3G56510, AT3G56590, AT3G56600,
AT3G56740, AT3G56750, AT3G56770, AT3G56780, AT3G56810, AT3G56830, AT3G56880, AT3G56900, AT3G57010, AT3G57030, AT3G57070, AT3G57120, AT3G57157, AT3G57210, AT3G57220, AT3G57310, AT3G57340, AT3G57380, AT3G57400, AT3G57420, AT3G57450, AT3G57470, AT3G57480, AT3G57490, AT3G57500,
AT3G57540, AT3G57580, AT3G57640, AT3G57750, AT3G57780, AT3G57790, AT3G57800, AT3G57810, AT3G57830, AT3G57890, AT3G57910, AT3G57980, AT3G57990, AT3G58000, AT3G58090, AT3G58110, AT3G58140, AT3G58180, AT3G58210, AT3G58270, AT3G58280, AT3G58360, AT3G58400, AT3G58420, AT3G58430,
AT3G58440, AT3G58470, AT3G58520, AT3G58610, AT3G58630, AT3G58640, AT3G58700, AT3G58720, AT3G58760, AT3G58795, AT3G58820, AT3G58860, AT3G58980, AT3G59052, AT3G59068, AT3G59130, AT3G59270, AT3G59290, AT3G59300, AT3G59350, AT3G59370, AT3G59470, AT3G59480, AT3G59570, AT3G59580,
AT3G59660, AT3G59680, AT3G59710, AT3G59830, AT3G59840, AT3G59850, AT3G59880, AT3G59890, AT3G59940, AT3G59980, AT3G60060, AT3G60090, AT3G60110, AT3G60200, AT3G60238, AT3G60245, AT3G60270, AT3G60300, AT3G60318, AT3G60320, AT3G60328, AT3G60340, AT3G60380, AT3G60410, AT3G60420,
AT3G60450, AT3G60480, AT3G60490, AT3G60520, AT3G60540, AT3G60610, AT3G60647, AT3G60670, AT3G60680, AT3G60710, AT3G60730, AT3G60760, AT3G60800, AT3G60810, AT3G60897, AT3G60920, AT3G60960, AT3G60965, AT3G60966, AT3G60980, AT3G60990, AT3G61020, AT3G61080, AT3G61180, AT3G61200,
AT3G61260, AT3G61300, AT3G61320, AT3G61420, AT3G61480, AT3G61490, AT3G61540, AT3G61550, AT3G61560, AT3G61680, AT3G61690, AT3G61720, AT3G61721, AT3G61750, AT3G61790, AT3G61800, AT3G61810, AT3G61820, AT3G61826, AT3G61829, AT3G61840, AT3G61870, AT3G61900, AT3G61920, AT3G61950,
AT3G61960, AT3G61980, AT3G62000, AT3G62070, AT3G62097, AT3G62160, AT3G62200, AT3G62260, AT3G62310, AT3G62450, AT3G62500, AT3G62529, AT3G62560, AT3G62570, AT3G62590, AT3G62620, AT3G62710, AT3G62725, AT3G62780, AT3G62810, AT3G62820, AT3G63020, AT3G63095, AT3G63220, AT3G63240,
AT3G63340, AT3G63380, AT3G63390, AT3G63460, AT3G63540, AT4G00030, AT4G00160, AT4G00165, AT4G00225, AT4G00238, AT4G00300, AT4G00305, AT4G00342, AT4G00350, AT4G00356, AT4G00390, AT4G00467, AT4G00530, AT4G00590, AT4G00610, AT4G00750, AT4G00752, AT4G00755, AT4G00870, AT4G00890,
AT4G01000, AT4G01090, AT4G01110, AT4G01130, AT4G01140, AT4G01150, AT4G01200, AT4G01240, AT4G01270, AT4G01280, AT4G01330, AT4G01400, AT4G01410, AT4G01460, AT4G01490, AT4G01505, AT4G01516, AT4G01530, AT4G01533, AT4G01600, AT4G01670, AT4G01703, AT4G01730, AT4G01810, AT4G01865,
AT4G01870, AT4G01890, AT4G01985, AT4G02010, AT4G02040, AT4G02090, AT4G02100, AT4G02160, AT4G02220, AT4G02250, AT4G02300, AT4G02325, AT4G02340, AT4G02360, AT4G02370, AT4G02400, AT4G02410, AT4G02420, AT4G02425, AT4G02540, AT4G02550, AT4G02580, AT4G02650, AT4G02655, AT4G02660,
AT4G02720, AT4G02820, AT4G02830, AT4G02840, AT4G02940, AT4G03010, AT4G03100, AT4G03115, AT4G03260, AT4G03298, AT4G03340, AT4G03364, AT4G03460, AT4G03470, AT4G03480, AT4G03565, AT4G03600, AT4G03816, AT4G03820, AT4G03823, AT4G03890, AT4G03965, AT4G04120, AT4G04130, AT4G04190,
AT4G04221, AT4G04480, AT4G04601, AT4G04632, AT4G04635, AT4G04680, AT4G04693, AT4G04745, AT4G04760, AT4G04925, AT4G04940, AT4G04972, AT4G04990, AT4G05030, AT4G05040, AT4G05070, AT4G05071, AT4G05090, AT4G05150, AT4G05220, AT4G05260, AT4G05310, AT4G05430, AT4G05460, AT4G05497,
AT4G05500, AT4G05523, AT4G05540, AT4G05556, AT4G05586, AT4G05590, AT4G06477, AT4G06534, AT4G06542, AT4G06550, AT4G06606, AT4G06676, AT4G06700, AT4G06708, AT4G06744, AT4G07520, AT4G07733, AT4G07820, AT4G07825, AT4G07915, AT4G07931, AT4G07950, AT4G07965, AT4G07970, AT4G07990,
AT4G08056, AT4G08091, AT4G08093, AT4G08110, AT4G08151, AT4G08170, AT4G08210, AT4G08230, AT4G08330, AT4G08360, AT4G08455, AT4G08460, AT4G08540, AT4G08555, AT4G08570, AT4G08580, AT4G08610, AT4G08710, AT4G08740, AT4G08800, AT4G08850, AT4G08867, AT4G08868, AT4G08895, AT4G08910,
AT4G08949, AT4G08960, AT4G09060, AT4G09120, AT4G09150, AT4G09160, AT4G09340, AT4G09420, AT4G09520, AT4G09530, AT4G09560, AT4G09580, AT4G09587, AT4G09630, AT4G09640, AT4G09649, AT4G09690, AT4G09760, AT4G09830, AT4G09850, AT4G09890, AT4G10030, AT4G10070, AT4G10130, AT4G10170,
AT4G10190, AT4G10270, AT4G10330, AT4G10370, AT4G10390, AT4G10465, AT4G10500, AT4G10520, AT4G10530, AT4G10540, AT4G10630, AT4G10650, AT4G10690, AT4G10695, AT4G10700, AT4G10720, AT4G10730, AT4G10750, AT4G10820, AT4G10895, AT4G10925, AT4G10940, AT4G10950, AT4G11040, AT4G11190,
AT4G11210, AT4G11230, AT4G11270, AT4G11290, AT4G11300, AT4G11310, AT4G11320, AT4G11350, AT4G11410, AT4G11430, AT4G11440, AT4G11570, AT4G11745, AT4G11750, AT4G11770, AT4G11845, AT4G11870, AT4G11876, AT4G11950, AT4G12005, AT4G12050, AT4G12065, AT4G12180, AT4G12210, AT4G12240,
AT4G12270, AT4G12290, AT4G12360, AT4G12410, AT4G12432, AT4G12450, AT4G12520, AT4G12540, AT4G12580, AT4G12590, AT4G12640, AT4G12650, AT4G12680, AT4G12710, AT4G12731, AT4G12735, AT4G12750, AT4G12790, AT4G12950, AT4G12980, AT4G13070, AT4G13100, AT4G13110, AT4G13120, AT4G13220,
AT4G13263, AT4G13270, AT4G13370, AT4G13400, AT4G13440, AT4G13490, AT4G13550, AT4G13590, AT4G13600, AT4G13615, AT4G13630, AT4G13720, AT4G13730, AT4G13840, AT4G13860, AT4G13990, AT4G14000, AT4G14090, AT4G14100, AT4G14104, AT4G14135, AT4G14200, AT4G14240, AT4G14270, AT4G14280,
AT4G14300, AT4G14301, AT4G14310, AT4G14330, AT4G14360, AT4G14380, AT4G14500, AT4G14615, AT4G14620, AT4G14622, AT4G14730, AT4G14740, AT4G14819, AT4G14900, AT4G14905, AT4G14930, AT4G14970, AT4G14980, AT4G15010, AT4G15060, AT4G15120, AT4G15160, AT4G15240, AT4G15260, AT4G15270,
AT4G15450, AT4G15460, AT4G15475, AT4G15520, AT4G15620, AT4G15650, AT4G15660, AT4G15700, AT4G15730, AT4G15740, AT4G15750, AT4G15765, AT4G15770, AT4G15810, AT4G15840, AT4G15890, AT4G15940, AT4G15953, AT4G15955, AT4G15960, AT4G15980, AT4G15990, AT4G16024, AT4G16040, AT4G16060,
AT4G16105, AT4G16140, AT4G16146, AT4G16190, AT4G16200, AT4G16215, AT4G16260, AT4G16267, AT4G16450, AT4G16460, AT4G16490, AT4G16500, AT4G16540, AT4G16550, AT4G16563, AT4G16630, AT4G16640, AT4G16650, AT4G16670, AT4G16680, AT4G16748, AT4G16750, AT4G16770, AT4G16790, AT4G16830,
AT4G16855, AT4G16980, AT4G17070, AT4G17100, AT4G17245, AT4G17260, AT4G17310, AT4G17420, AT4G17430, AT4G17440, AT4G17453, AT4G17470, AT4G17480, AT4G17560, AT4G17587, AT4G17680, AT4G17700, AT4G17718, AT4G17760, AT4G17780, AT4G17790, AT4G17800, AT4G17810, AT4G17840, AT4G17860
